Organism: Homo sapiens
Source: miEAA, NPInter mature

microRNAs (5):
hsa-miR-154-3p, hsa-miR-188-3p, hsa-miR-204-3p, hsa-miR-211-3p, hsa-miR-6866-3p

microRNA set: RP11-87F15.2
